GO term: response to cold
Species: Xenopus laevis
Database: Gene Ontology annotations
Description: Any process that results in a change in state or activity of a cell or an organism (in terms of movement, secretion, enzyme production, gene expression, etc.) as a result of a cold stimulus, a temperature stimulus below the optimal temperature for that organism.
Identifier: GO:0009409
Parent terms: is a response to stress; is a response to temperature stimulus
Child terms with annotated genes: cellular response to cold (1)
Aspect: biological process
Evidence codes: IEP expression pattern; ISS sequence or structural similarity

Genes annotated directly (3):
- cirbp.S (cold inducible RNA binding protein S homeolog): acts upstream of or within, ISS
- cirbp.L (cold inducible RNA binding protein L homeolog): acts upstream of or within, IEP PMID:10817911
- metrnl.L (meteorin, glial cell differentiation regulator-like L homeolog): acts upstream of or within, ISS

Further genes annotated to more specific terms (1):
- foxo1.L (forkhead box O1 L homeolog)
